Disease: epithelial recurrent erosion dystrophy
Species: Homo sapiens
Database: Alliance of Genome Resources disease annotations
Description: An epithelial and subepithelial dystrophy that is characterized by frequent painful recurrent corneal erosions, small gray anterior stromal flecks associated with larger focal gray-white disc-shaped, circular, or wreath-like lesions with central clarity.
Identifier: DOID:0070337
Synonyms: COL17A1; ERED; recurring hereditary corneal erosions
Parent terms: is a autosomal dominant disease; is a epithelial and subepithelial dystrophy
Evidence codes: IAGP association of genotype and phenotype

Associated genes (1):
- COL17A1 (collagen type XVII alpha 1 chain): implicated, IAGP
